Organism: Xenopus tropicalis
Source: Xenbase phenotype annotations

Genes whose perturbation gives this phenotype (2):
- rb1 (retinoblastoma 1): CRISPR PMID:27739525
- rbl1 (retinoblastoma-like 1): CRISPR PMID:27739525

Phenotype: abnormally necrotic retina
An abnormally necrotic retina.
Identifier: XPO:0140192
